GO term: proteasome core complex
Species: Candida tropicalis MYA-3404
Database: Gene Ontology annotations
Description: A multisubunit barrel shaped endoprotease complex, which is the core of the proteasome complex.
Identifier: GO:0005839
Synonyms: macropain
Parent terms: is a intracellular protein-containing complex; is a catalytic complex; part of proteasome complex
Child terms with annotated genes: proteasome core complex, alpha-subunit complex (5)
Aspect: cellular component
Evidence codes: IEA electronic annotation

Genes annotated directly: part of, IEA (13):
CTRG_00145, CTRG_05515, PRE1, PRE10, PRE2, PRE3, PRE5, PRE8, PRE9, PUP1, PUP2, PUP3, SCL1
